Compounds and their targets, DGIdb
Organism: Homo sapiens

Ureido-phenyl-substituted triazine derivative 2: NTRK1 (TTD)
Bicyclic heteroaryl benzamide derivative 6: NTRK1 (TTD)
N-acylpiperidine ether derivative 2: NTRK1 (TTD)
N-acylpiperidine ether derivative 6: NTRK1 (TTD)
N-acylpiperidine ether derivative 7: NTRK1 (TTD)
PMID28270021-Compound-WO2010077680 109: NTRK1 (TTD)
PMID28270021-Compound-WO2010077680 811: NTRK1 (TTD)
PMID28270021-Compound-WO2016054807Example80: NTRK1 (TTD)
Pyrazolo[1,5-a]pyridine derivative 2: NTRK1 (TTD)
Pyrrolo[2,3-b]pyridine derivative 3: NTRK1 (TTD)
Six-membered heterocyclic benzamide derivative 2: NTRK1 (TTD)
Tri-substituted urea derivative 1: NTRK1 (TTD)
Imidazo[1,2-b]pyridazine derivative 5: NTRK1 (TTD)
ONO-7579: NTRK1 (TTD)
TAVILERMIDE: NTRK1 (TTD, TdgClinicalTrial)
LAROTRECTINIB: NTRK1 (inhibitor; CGI, CIViC, ChEMBL, GuideToPharmacology, OncoKB, PharmGKB, TTD); NTRK2 (inhibitor; CIViC, ChEMBL, OncoKB, PharmGKB, TTD); NTRK3 (inhibitor; CGI, CIViC, ChEMBL, OncoKB, PharmGKB, TTD)
GZ-389988: NTRK1 (inhibitor; ChEMBL)
AZD-6918: NTRK1 (inhibitor; ChEMBL); NTRK3 (inhibitor; ChEMBL); NTRK2 (inhibitor; ChEMBL)
SELITRECTINIB: NTRK1 (inhibitor; ChEMBL, GuideToPharmacology, TTD); NTRK3 (inhibitor; ChEMBL, GuideToPharmacology); NTRK2 (inhibitor; ChEMBL, GuideToPharmacology)
PEGCANTRATINIB: NTRK1 (inhibitor; ChEMBL, TTD)
ANIZATRECTINIB: NTRK1 (inhibitor; GuideToPharmacology)
UTATRECTINIB: NTRK1 (inhibitor; GuideToPharmacology)
ZURLETRECTINIB: NTRK1 (inhibitor; GuideToPharmacology)
PALTIMATRECTINIB: NTRK1 (inhibitor; GuideToPharmacology)
AZD1332: NTRK1 (inhibitor; GuideToPharmacology); NTRK2 (inhibitor; GuideToPharmacology); NTRK3 (inhibitor; GuideToPharmacology)
CH7057288: NTRK1 (inhibitor; GuideToPharmacology); NTRK3 (inhibitor; GuideToPharmacology); NTRK2 (inhibitor; GuideToPharmacology)
CZS-241: NTRK1 (inhibitor; GuideToPharmacology); PLK4 (inhibitor; GuideToPharmacology)
AZD 6918: NTRK1 (inhibitor; TALC)
PONAZURIL: NTRK1 (modulator; GuideToPharmacology)
D5261: NTRK1 (modulator; GuideToPharmacology)
Macrocycle derivative 13: NTRK2 (TTD)
Cyclopenta[d]pyrimidine derivative 1: NTRK2 (TTD); NTRK3 (TTD)
PMID28270010-Compound-Figure5-1: NTRK2 (TTD); NTRK3 (TTD); NTRK1 (TTD)
3-amino-5-benzyl-substituted indazole derivative 1: NTRK2 (TTD); NTRK3 (TTD); NTRK1 (TTD)
PMID28270021-Compound-WO2016054807Example1: NTRK2 (TTD); NTRK3 (TTD); NTRK1 (TTD)
PMID28270010-Compound-Figure5-3: NTRK2 (TTD); NTRK3 (TTD); NTRK1 (TTD)
PMID28270010-Compound-Figure24-b: NTRK2 (TTD); NTRK3 (TTD); NTRK1 (TTD)
PMID28270010-Compound-Figure5-2: NTRK2 (TTD); NTRK3 (TTD); NTRK1 (TTD)
Azaindazole amide derivative 1: NTRK2 (TTD); NTRK3 (TTD); NTRK1 (TTD)
PMID28270021-Compound-WO2015042088Example4: NTRK2 (TTD); NTRK3 (TTD); NTRK1 (TTD)
